ribosomal protein S6 kinase activity
Aspergillus nidulans FGSC A4, Gene Ontology annotations

Catalysis of the reaction: ribosomal protein S6 + ATP = ribosomal protein S6 phosphate + ATP.

Identifier: GO:0004711
Parent terms: is a protein serine/threonine kinase activity
Aspect: molecular function
Evidence codes: IEA electronic annotation

Genes annotated directly (1):
- ANIA_04980 (AGC family serine/threonine-protein kinase): enables, IEA
